GO term: apical ectoplasmic specialization
Species: Rattus norvegicus
Database: Gene Ontology annotations
Description: Testis-specific junction between mature spermatids and Sertoli cells at the luminal end of the Sertoli cell.
Identifier: GO:0061831
Synonyms: apical ES
Parent terms: is a cell-cell junction
Aspect: cellular component
Evidence codes: IDA direct assay; IEA electronic annotation; ISO sequence orthology

Genes annotated directly (5):
- Actr3 (actin related protein 3): located in, IDA PMID:23546604
- Asb17 (ankyrin repeat and SOCS box-containing 17): is active in, IEA; ISO
- Atp2a2 (ATPase sarcoplasmic/endoplasmic reticulum Ca2+ transporting 2): located in, IDA PMID:28486663
- Espn (espin): is active in, ISO
- Gsn (gelsolin): located in, IDA PMID:11861757
